negative regulation of phosphatidylinositol 3-kinase/protein kinase B signal transduction
Sus scrofa, Gene Ontology annotations

Any process that stops, prevents, or reduces the frequency, rate or extent of phosphatidylinositol 3-kinase/protein kinase B signal transduction.

Identifier: GO:0051898
Synonyms: negative regulation of phosphatidylinositol 3-kinase signaling/protein kinase B signal transduction; negative regulation of PI3K-PKB/Akt pathway; negative regulation of PI3K/Akt signal transduction; negative regulation of PI3K/PKB signal transduction
Parent terms: is a regulation of phosphatidylinositol 3-kinase/protein kinase B signal transduction; is a negative regulation of intracellular signal transduction
Regulates: negatively regulates phosphatidylinositol 3-kinase/protein kinase B signal transduction
Aspect: biological process
Evidence codes: IBA biological aspect of ancestor; IEA electronic annotation; IMP mutant phenotype; ISS sequence or structural similarity

Genes annotated directly (4):
- GPER1 (G protein-coupled estrogen receptor 1): involved in, IMP PMID:23840305; IEA
- PHLDA3 (pleckstrin homology like domain family A member 3): involved in, IBA; IEA
- PPP2CA (protein phosphatase 2 catalytic subunit alpha): involved in, ISS; IEA
- PPP2R1A (protein phosphatase 2 scaffold subunit Aalpha): involved in, ISS

Genes annotated directly: involved in, IEA (21):
DAB2IP EPHA7 HYAL2 INPP5K LEMD2 MMP3 MSTN MUL1 NOP53 PHLPP1 PIK3CB PIK3IP1 PIP5KL1 PTPRJ RACK1 SFRP5 SH2B3 STAMBP TREM2 TWIST1 WDR91
